KCTD11
Homo sapiens, miEAA, miRTarBase mature

microRNAs (28):
- hsa-miR-7844-5p
- hsa-miR-8070
- hsa-miR-3153
- hsa-miR-518a-5p
- hsa-miR-4679
- hsa-miR-4446-5p
- hsa-miR-4668-5p
- hsa-miR-6832-3p
- hsa-miR-744-5p
- hsa-miR-606
- hsa-miR-6733-5p
- hsa-miR-527
- hsa-miR-204-5p
- hsa-miR-10b-5p
- hsa-miR-211-5p
- hsa-miR-3620-3p
- hsa-miR-6739-5p
- hsa-miR-329-3p
- hsa-miR-3679-3p
- hsa-miR-4287
- hsa-miR-10a-5p
- hsa-miR-6749-3p
- hsa-miR-2355-5p
- hsa-miR-4685-3p
- hsa-miR-362-3p
- hsa-miR-5589-3p
- hsa-miR-6507-3p
- hsa-miR-8485
